# activation of GTPase activity

Organism: Bos taurus
Source: Gene Ontology annotations
Aspect: biological process
Evidence codes: ISS sequence or structural similarity

Any process that initiates the activity of an inactive GTPase through the replacement of GDP by GTP.

Genes annotated directly (2):
- TBC1D7 (TBC1 domain family member 7): involved in, ISS
- ABR (ABR activator of RhoGEF and GTPase): involved in, ISS

Identifier: GO:0090630
Parent terms: is a positive regulation of GTPase activity
